Organism: Homo sapiens
Source: DisGeNET, curated associations
Class: Pathologic Function

Associated genes (9):
- ADRB1 (adrenoceptor beta 1): score 0.30; CTD; 1 papers
- AGT (angiotensinogen): score 0.30; CTD; 5 papers
- COL3A1 (collagen type III alpha 1 chain): score 0.30; CTD; 1 papers
- IGF2R (insulin like growth factor 2 receptor): score 0.30; CTD; 1 papers
- TGFB1 (transforming growth factor beta 1): score 0.30; CTD; 1 papers
- SIRT4 (sirtuin 4): score 0.30; CTD; 1 papers
- ACE2 (angiotensin converting enzyme 2): score 0.30; CTD; 1 papers
- FNDC5 (fibronectin type III domain containing 5): score 0.30; CTD; 1 papers
- MIR125B2 (microRNA 125b-2): score 0.30; CTD; 1 papers

Disease: Endomyocardial Fibrosis
UMLS: C0553980
